# hereditary spastic paraplegia 92

Organism: Mus musculus
Source: Alliance of Genome Resources disease annotations
Evidence codes: IEA electronic annotation

A hereditary spastic paraplegia that has material basis in homozygous or compound heterozygous mutation in the FICD gene on chromosome 12q23.

Associated genes (1):
- Ficd (FIC domain containing): implicated via orthology, IEA based on FICD (Hsa)

Identifier: DOID:0070644
Synonyms: autosomal recessive spastic paraplegia 92; SPG92
Parent terms: is a autosomal recessive disease; is a hereditary spastic paraplegia
